Organism: Mus musculus
Source: Mouse Genome Informatics, Mammalian Phenotype annotations of single-gene genotypes

Genes whose perturbation gives this phenotype (5):
- Pdpk1 (3-phosphoinositide dependent protein kinase 1): Pdpk1<tm1.2Mlw>/Pdpk1<tm1.2Mlw> PMID:12110585
- Wnt5a (WNT family member 5A): Wnt5a<tm1Amc>/Wnt5a<tm1Amc> PMID:10021340
- Dact1 (dishevelled-binding antagonist of beta-catenin 1): Dact1<tm1.1Bnrc>/Dact1<tm1.1Bnrc> PMID:19701191; Dact1<tm1Yegc>/Dact1<tm1Yegc> PMID:20145239
- Msgn1 (mesogenin 1): Msgn1<tm1Wb>/Msgn1<tm1Wb> PMID:11124811
- Dll3 (delta like canonical Notch ligand 3): Dll3<pu>/Dll3<pu> PMID:9662403

Phenotype: abnormal presomitic mesoderm morphology
any structural anomaly of the unsegmented field of paraxial mesoderm present posterior to the most recently formed somite pair, from which somites will form
Identifier: MP:0012182
Synonyms: abnormal presomitic paraxial mesoderm morphology; abnormal PSM morphology; abnormal segmental plate morphology; abnormal somitogenic mesoderm morphology; abnormal unsegmented paraxial mesoderm
Parent terms: is a abnormal paraxial mesoderm morphology
